# N-acetylgalactosamine-6-sulfatase activity

Organism: Xenopus tropicalis
Source: Gene Ontology annotations
Aspect: molecular function
Evidence codes: IEA electronic annotation

Catalysis of the hydrolysis of the 6-sulfate groups of the N-acetyl-D-galactosamine 6-sulfate units of chondroitin sulfate and of the D-galactose 6-sulfate units of keratan sulfate.

Genes annotated directly (1):
- galns (galactosamine (N-acetyl)-6-sulfatase): enables, IEA

Identifier: GO:0043890
Synonyms: acetylgalactosamine 6-sulfatase activity; galactose-6-sulfate sulfatase activity; N-acetyl-D-galactosamine-6-sulfate 6-sulfohydrolase activity; N-acetylgalactosamine 6-sulfatase activity; N-acetylgalactosamine-6-sulfate sulfatase activity
Parent terms: is a sulfuric ester hydrolase activity
